zim-3 (C2H2-type domain-containing protein)
Caenorhabditis elegans, TFLink, small- and large-scale evidence

Targets (16):
cdc-48.1 chst-1 cnk-1 dnj-28 drr-2 gst-27 ints-13 mog-4 rpl-15 rpl-35 set-16 spcs-3 sre-23 supr-1 twk-5 wve-1
